Organism: Homo sapiens
Source: miEAA, GO Annotations indirect mature

microRNAs (46):
- hsa-miR-6890-3p
- hsa-miR-124-3p
- hsa-miR-3194-3p
- hsa-miR-4423-3p
- hsa-miR-365b-5p
- hsa-miR-564
- hsa-miR-504-3p
- hsa-miR-375-3p
- hsa-miR-335-5p
- hsa-miR-365a-5p
- hsa-miR-8052
- hsa-miR-1976
- hsa-miR-625-3p
- hsa-miR-5582-5p
- hsa-miR-3199
- hsa-miR-34c-5p
- hsa-miR-6747-3p
- hsa-miR-6796-3p
- hsa-miR-5698
- hsa-miR-5693
- hsa-miR-891a-3p
- hsa-miR-1307-3p
- hsa-miR-1295b-3p
- hsa-miR-6778-3p
- hsa-miR-103a-3p
- hsa-miR-5001-3p
- hsa-miR-6829-3p
- hsa-miR-1304-3p
- hsa-miR-101-3p
- hsa-miR-6836-3p
- hsa-miR-30a-3p
- hsa-miR-4740-3p
- hsa-miR-4722-3p
- hsa-miR-10a-5p
- hsa-miR-2276-3p
- hsa-miR-6791-3p
- hsa-miR-4279
- hsa-miR-6499-3p
- hsa-miR-6741-3p
- hsa-miR-143-5p
- hsa-miR-4638-5p
- hsa-miR-6727-3p
- hsa-miR-296-3p
- hsa-miR-4284
- hsa-miR-16-5p
- hsa-miR-3622a-5p

microRNA set: stereocilia ankle link complex (GO:0002142)
